proton-translocating NAD(P)+ transhydrogenase activity
Canis lupus familiaris, Gene Ontology annotations

Catalysis of the reaction: H+(in) + NAD+ + NADPH = H+(out) + NADH + NADP+.

Identifier: GO:0008750
Parent terms: is a proton transmembrane transporter activity; is a oxidoreduction-driven active transmembrane transporter activity; is a active monoatomic ion transmembrane transporter activity
Aspect: molecular function
Evidence codes: IEA electronic annotation

Genes annotated directly (1):
- NNT (nicotinamide nucleotide transhydrogenase): enables, IEA
